Organism: Homo sapiens
Source: GeneSigDB
Tissue: Viral
Study organism: Human
Platform: Agilent_HumanGenome
Source paper: PMID 18691624, Table11

Genes (49):
IFIT5, MYD88, SP110, EIF2AK2, MX2, GBP1, IRF1, SIGLEC1, TRIM22, IFI44, ATF3, IFI27, IFITM3, BATF2, TRIM25, CCL2, CD69, USP41P, IFIT2, IFIH1, HLA-G, MX1, ANKFY1, STAT1, HERC6,
IFITM1, HERC5, NCOA7, OAS3, TNFSF10, CCL8, GBP4, PML, HESX1, IFI44L, TAP1, RIGI, MAML2, IRF7, CXCL10, USP18, OAS2, RSAD2, ZNFX1, IFIT3, GTF2B, ISG20, OASL, OAS1

Signature: Viral_Harenberg08_60genes
Table 1 Selection of core-up-regulated genes in human MDDCs in response to ALVAC *The fold change represents the mean of four different donors.
